Organism: Sus scrofa
Source: Gene Ontology annotations
Aspect: biological process
Evidence codes: IEA electronic annotation

Genes annotated directly (1):
- WNT2B (Wnt family member 2B): involved in, IEA

Further genes annotated to more specific terms (1):
SIX3

GO term: forebrain regionalization
The regionalization process resulting in the creation of areas within the forebrain that will direct the behavior of cell migration in differentiation as the forebrain develops.
Identifier: GO:0021871
Parent terms: is a regionalization; part of forebrain development
Child terms with annotated genes: forebrain dorsal/ventral pattern formation (1); telencephalon regionalization (1)
